Organism: Homo sapiens
Source: TFLink, small- and large-scale evidence

Targets (849):
AAAS, ABCA5, ABHD16A, ABI2, ACAD8, ACBD4, ACP2, ACTB, ADAM28, ADAT1, ADD3, ADPRHL1, ADPRS, ADRA1D, AFMID, AKAP13, AKT1S1, ALDH1A2, ALKBH2, ALKBH3, ALKBH5, ALOXE3, AMBN, AMOTL1, ANG,
ANKRD13C, ANKRD13C-DT, ANKRD24, ANKRD28, ANKRD40, ANXA11, AOX1, AP1M1, AP2M1, AP5S1, APOH, APRT, ARHGAP21, ARHGAP26, ARHGEF1, ARID1A, ARIH1, ARL14EP, ARMC1, ARRDC3, ASNS, ASPH, ASXL1, ATAD3A, ATF1,
ATF5, ATF6, ATG101, ATG16L1, ATG16L2, ATP1B3, ATP5PO, ATP6AP1L, ATP6V1D, ATP7A, ATXN2L, ATXN7L1, ATXN7L3B, AURKAIP1, B2M, BANF1, BANP, BAZ2A, BBS4, BCAR3, BDH2, BDNF, BKGD, BMF, BMPER,
BMPR1A, BOLA1, BPHL, BRCA2, BRD4, BRF2, BRIX1, BSCL2, BTG1, BYSL, C11orf91, C11orf98, C12orf57, C19orf53, C22orf46P, C2CD3, C2orf42, C8G, C8orf82, C9orf43, CACYBP, CALM1, CALM2, CALM3, CAND1,
CARS1, CASP7, CASP9, CASTOR1, CCAR2, CCDC102B, CCDC107, CCDC59, CCDC80, CCDC9, CCDC97, CCK, CCNC, CCNY, CD68, CD82, CDC25C, CDC40, CDC42EP5, CDC42SE2, CDK11A, CDK11B, CDK5RAP1, CDK5RAP2, CDKAL1,
CENPU, CEP120, CEP95, CFDP1, CHAMP1, CHD1, CHD2, CHD7, CLASP1, CLCC1, CLIP1, CLPB, CLTC, CNIH2, CNN3, CNOT11, CNPY4, COA1, COA5, COA6, COL20A1, COL21A1, COL6A5, COMMD9, COPS2,
COPS7A, COX16, COX7A2L, CPEB2, CPSF4, CPSF7, CRABP1, CRBN, CREB3, CRK, CRTAM, CRYZL1, CSKMT, CTDNEP1, CTNND1, CTSA, CTSC, CUL5, CWC27, CYB561A3, CYB5B, CYC1, CYP4F22, CYP4V2, CYREN,
CYTH1, CYYR1, DAGLB, DBF4B, DDB2, DDIAS, DDX19A, DDX41, DDX5, DENND5A, DGAT1, DHPS, DHRS13, DIAPH1, DIP2C, DIXDC1, DLGAP4, DMAP1, DNAI3, DNAJB14, DNAJB4, DNAJC12, DNAJC16, DNM1L, DPP9,
DRC9, DRG2, DROSHA, DUSP6, DXO, DYNC1I2, DYNC2I2, EARS2, EEF1AKMT3, EEF1G, EFCAB5, EFCAB6, EFNA5, EGR2, EIF1AD, EIF2AK2, EIF2S1, EIF3F, EIF3H, EIF4E2, ELMO1, ELMOD3, ELP3, ELP5, EMG1,
EPB41L5, EPC1, EPHA4, ERCC1, ERRFI1, ERVK3-1, ESYT1, ETV6, EVA1A, EVI2B, EXOSC3, EXOSC4, EXOSC6, EYS, F11, F5, FADS2, FAM133B, FAM43A, FAM53C, FBXO11, FBXO31, FBXO34, FBXO4, FBXW2,
FBXW5, FBXW9, FCGRT, FDX1, FERMT3, FEZ2, FFAR3, FIBP, FIRRM, FKBP1A, FN1, FOCAD, FOXRED1, FPR3, FRS3, FUS, FZR1, GABARAP, GADD45B, GADL1, GALK2, GBA1, GEMIN6, GEMIN8, GFM1,
GGACT, GIN1, GLI1, GLUL, GPATCH2L, GPR137, GPSM3, GPX1, GRAMD2A, GRP, GRPEL2, GSAP, GSPT1, GSTA4, GTF2H4, GTF3C3, H1-10, H2AC21, H2BC4, H4C1, HABP2, HCLS1, HDHD2, HHAT, HIGD2B,
HIKESHI, HIPK1, HMCN1, HMOX2, HNRNPA1, HNRNPA2B1, HNRNPF, HNRNPR, HSPD1, HSPE1, HSPE1-MOB4, HTD2, HUS1, IFTAP, IGF1, IGFL4, IL16, IL34, IL4I1, IMMT, IMPDH2, INO80C, INPPL1, INTS4, IPCEF1,
IRF2, IRF9, ISY1, ITFG2, ITSN1, JMJD4, JPT1, KANSL3, KAT7, KCNIP1, KCTD14, KDELR2, KDM1A, KDM3B, KDM4B, KDSR, KIAA0319, KIAA0586, KIAA1217, KIAA1586, KIF18A, KIFAP3, KIFC3, KLHDC2, KLHL20,
KLHL22, KMT2A, KMT2D, KNL1, LAMA4, LAPTM4A, LBR, LDLRAD4, LIMA1, LMLN, LOXHD1, LRATD2, LRCH1, LRP3, LRP8, LRRC14, LRRC41, LSG1, LTBP4, LUZP1, LY6K, LYSMD1, MAD1L1, MAGEF1, MAP1LC3B,
MAP2, MAP3K7, MAPK1IP1L, MAPK8IP3, MARVELD3, MAZ, MCL1, MCOLN1, MCRIP2, MDM4, MDN1, MDP1, MED12L, MED18, MED20, MED29, MED6, MEIS1, MEPCE, METTL1, METTL13, METTL15, METTL18, METTL26, MEX3C,
MFSD6, MICU1, MIPEP, MITD1, MITF, MORC3, MPP4, MRPL19, MRPL3, MRPL30, MRPL34, MRPL38, MRPS15, MRPS18B, MRPS23, MSANTD2, MT-CO1, MTF2, MTG2, MTIF3, MYBPC1, MYEOV, MYH9, MYOM2, N4BP2L2,
NAA35, NACA, NAIF1, NAPA, NAT10, NCAM1, NCK1, NCKAP5, NCOA7, NDUFC1, NDUFS7, NDUFV2, NEB, NECAB3, NEK3, NELL2, NEMF, NEU4, NEURL2, NFIC, NFKB2, NFX1, NGRN, NKAPD1, NLRC5,
NME1, NME2, NMRAL1, NOB1, NOC3L, NOL7, NOL9, NOLC1, NOSIP, NPRL3, NR0B1, NR1H2, NR1H3, NRCAM, NRDC, NT5C, NUAK1, NUDT17, NUDT4, NUDT4B, NUFIP2, NUP62, NWD1, OGA, OSTM1,
OTOGL, P4HB, PABPN1, PAF1, PAFAH1B1, PAFAH2, PAK1, PARP2, PAXBP1, PCDHA13, PCLAF, PDCD6, PDE4A, PDE8A, PDIA5, PEX2, PFDN4, PHB2, PHLDA1, PIGC, PIH1D2, PIK3CG, PLD1, PLEKHA3, PLEKHG2,
PLEKHG7, PLPP6, PNPLA8, PNPT1, POFUT3, POFUT4, POLDIP3, POLE, POLE3, POLG, POLG2, POLI, POLQ, POLR2M, POM121, POMP, POU4F1, PPIA, PPIB, PPIF, PPIG, PPIP5K2, PPME1, PPP1R10, PPP1R1C,
PPP1R21, PPP1R37, PPP6R1, PPP6R3, PPT2, PRCP, PRDM10, PREP, PRKAG1, PRKRIP1, PRMT5, PRPF18, PRPF4, PRR7, PRRG2, PRRT1, PSEN1, PSMA1, PSMC4, PSMD9, PSMF1, PTCD1, PTCH1, PTGS2, PTP4A2,
PTPA, PTPRG, PWWP3A, PXMP2, QSER1, RAB11A, RAB2A, RAD1, RAD23A, RASAL2, RBBP5, RBL1, RBM11, RBM14, RBM25, RBM28, RBM39, RBM4, RBMS3, RCC1, RCN3, RDH11, RETSAT, REX1BD, REXO1,
REXO4, RGL2, RGS12, RGS20, RHOF, RHOH, RINT1, RLIM, RMDN3, RNASE4, RNF121, RNF168, ROBO3, ROCK1, RPL10, RPL10A, RPL22, RPL24, RPL26, RPL27A, RPP14, RPS18, RPS23, RPS24, RPS26,
RPS27, RPS3, RPS4X, RPS7, RRAS, RRP15, RUBCNL, RUNX2, RUVBL1, SAMD4A, SAV1, SCAF1, SCAI, SCFD1, SCG2, SCGB2A1, SCNM1, SCNN1G, SCRIB, SCTR, SDHAF2, SEC13, SEC62, SEH1L, SEL1L3,
SELENOH, SEMA3A, SETD5, SETD6, SEZ6, SF3A3, SFSWAP, SFT2D3, SFTA2, SH2B1, SHTN1, SIRT6, SLAMF1, SLC25A21, SLC25A25, SLC25A51, SLC33A1, SLC35D4, SLC35H1, SLC39A8, SLC3A2, SLC60A1, SLC7A11, SLC9A1, SMAD3,
SMAD6, SMARCC2, SMARCD2, SMG7, SMG8, SMIM8, SNAP47, SNAPC5, SNRNP27, SNRNP35, SNTG2, SNU13, SNX1, SNX19, SOX6, SPARC, SPATA24, SPCS2, SPRYD4, SRBD1, SRCAP, SREBF2, SRF, SRPRA, SRSF5,
SRSF7, SSBP1, SSBP2, STAT1, STC1, STEAP1, STK17A, STRIP1, STT3A, SUPT20H, SYCE2, SYMPK, SYNGR2, SYT16, TACO1, TAF13, TAF1D, TAF3, TAF6, TAFA2, TANC2, TAP2, TARS2, TAS1R1, TBC1D17,
TBC1D4, TBL1X, TBPL1, TCTN3, TEDC2, TENM2, TERT, TFAP2A, TFG, TGFBR2, TGIF1, THAP1, THAP7, THOC5, THYN1, TIA1, TIGD1, TIMM10, TIMM44, TIMM9, TINF2, TK1, TLE6, TLN1, TLN2,
TM9SF3, TMC1, TMEM138, TMEM144, TMEM170A, TMEM222, TMEM232, TMEM242, TMEM258, TMEM259, TMEM260, TMEM39A, TNFAIP6, TNRC6C, TOB2, TOMM40, TOMM6, TOP3B, TPH2, TPM1, TPRG1, TRAJ3, TRAJ35, TRAPPC12, TRAPPC3L,
TRIO, TRIP4, TRMO, TRNAU1AP, TRPM1, TSG101, TSLIG3B, TTC21B, TTF2, TTI2, TTLL3, TUBB, TUFM, TUT1, TXN2, TXNRD2, TYW2, TZMP1, U2SURP, UBA1, UBA52, UBB, UBC, UBE2Z, UBFD1,
UBQLN1, UBXN1, ULK3, UNC50, UNC80, UNK, UQCRH, USP15, USP2, USP22, UTP25, UTP3, UTRN, UTS2, VAMP1, VARS2, VIT, VOPP1, VPS28, VPS41, VPS4B, VPS50, VPS51, VPS52, VWA5A,
WASF1, WBP1L, WDR35, WDR70, WDR74, WHR1, WRAP53, XBP1, XKR5, XRCC2, XRN1, XRRA1, XXYLT1, YAP1, YTHDF2, ZAR1L, ZBED11, ZBTB11, ZBTB35, ZBTB45, ZC3H10, ZC3H3, ZCCHC4, ZCWPW1, ZEB2,
ZFAT, ZFYVE16, ZKSCAN4, ZNF212, ZNF318, ZNF34, ZNF350, ZNF423, ZNF428, ZNF43, ZNF513, ZNF532, ZNF549, ZNF575, ZNF668, ZNF687, ZNF76, ZNF770, ZNF778, ZNF837, ZNF846, ZNHIT2, ZNRD2, ZW10

Transcription factor: EWSR1 (EWS RNA binding protein 1)
